Organism: Homo sapiens
Source: miEAA, NPInter mature

microRNAs (1):
- hsa-miR-155-3p

microRNA set: KPNA5
